microbody (GO:0042579)
Caenorhabditis elegans, WormEnrichr library GO Cellular Component AutoRIF

Set type: genes linked to the term through PubMed papers that mention both

Genes (25):
- acaa-2 (3-ketoacyl-CoA thiolase, mitochondrial)
- daf-16 (Forkhead box protein O)
- nhr-64 (Nuclear hormone receptor family member nhr-64)
- ctl-1 (Catalase-2)
- prx-1 (Peroxisomal ATPase PEX1)
- clec-134 (PAN-3 domain-containing protein)
- sbp-1 (Processed sterol regulatory element binding protein sbp-1)
- mvk-1 (GHMP kinase C-terminal domain-containing protein)
- daf-2 (Insulin-like receptor subunit beta;Protein kinase domain-containing protein;receptor protein-tyrosine kinase)
- maoc-1 (MaoC-like domain-containing protein)
- fath-1 (Fatty acid 2-hydroxylase)
- D1053.2 (Histone-lysine N-methyltransferase, H3 lysine-79 specific)
- klf-3 (Kruppel-like factor 3)
- gstk-2 (Glutathione s-transferase kappa 2)
- daf-22 (Non-specific lipid-transfer protein-like 2)
- mev-1 (Succinate dehydrogenase cytochrome b560 subunit, mitochondrial)
- dhs-28 (Ketoreductase domain-containing protein)
- ndx-8 (Peroxisomal coenzyme A diphosphatase ndx-8)
- fat-7 (Delta(9)-fatty-acid desaturase fat-7)
- fat-6 (Delta(9)-fatty-acid desaturase fat-6)
- acs-2 (Medium-chain acyl-CoA ligase ACSF2, mitochondrial)
- acs-1 (Medium-chain acyl-CoA ligase ACSF2, mitochondrial)
- acox-1.1 (Acyl-coenzyme A oxidase acox-1.1)
- acox-1.2 (Acyl-coenzyme A oxidase acox-1.2)
- prx-5 (TPR_REGION domain-containing protein)
